# Pancreas

Organism: Mus musculus
Source: miEAA, miRWalk Organs mature

microRNAs (3):
mmu-miR-19b-3p mmu-miR-21a-5p mmu-miR-124-3p
